Gene set: cellular amide metabolic process (GO:0043603)
Species: Saccharomyces cerevisiae
Database: YeastEnrichr library GO Biological Process 2018
Set type: genes annotated to a Gene Ontology biological process

Genes (10):
- ADE3 (trifunctional formate-tetrahydrofolate ligase/methenyltetrahydrofolate cyclohydrolase/methylenetetrahydrofolate dehydrogenase ADE3)
- DGA1 (diacylglycerol O-acyltransferase)
- FMP30 (N-acetylphosphatidylethanolamine-hydrolyzing phospholipase D)
- LRO1 (phospholipid:diacylglycerol acyltransferase)
- NIT3 (putative hydrolase)
- OCT1 (metalloendopeptidase)
- ORM1 (sphingolipid homeostasis protein ORM1)
- ORM2 (sphingolipid homeostasis protein ORM2)
- PRD1 (metalloendopeptidase)
- YDL124W (aldo-keto reductase superfamily protein)
